histone modification pathway
Homo sapiens, Rat Genome Database Pathway Ontology annotations

The tails of histone proteins are subject to a wide array of modifications of which methylation and acetylation have been more thoroughly documented. The modified residues are recognized by particular proteins or readers, in turn acting upon their targets. The modifications are rendered reversible by the enzymes that carry out the reaction in the opposite direction, also referred to as erasers.

Identifier: PW:0001338
Parent terms: is a chromatin modification pathway; part of S-adenosylmethionine homeostasis pathway
Evidence codes: TAS traceable author statement

Genes annotated directly (173):
- RAG2: TAS PMID:23642229
- SUV39H1: TAS PMID:23200123
- KMT2C: TAS PMID:22663077; TAS PMID:23200123
- CBX7: TAS PMID:23473600; TAS PMID:25065329
- BRD2: TAS PMID:24686119
- PBRM1: TAS PMID:24686119
- KAT8: TAS PMID:21151613
- PHF19: TAS PMID:23642229; TAS PMID:24035451
- HJURP: TAS PMID:23288364
- CHAF1A (chromatin assembly factor 1 subunit A): TAS PMID:23288364
- MCPH1: TAS PMID:23642229
- CBX2: TAS PMID:23473600; TAS PMID:25065329
- KDM4B: TAS PMID:23200123
- USP22: TAS PMID:24647359
- PHC3: TAS PMID:23473600; TAS PMID:25065329
- BPTF: TAS PMID:23642229; TAS PMID:24686119
- H3-3B: TAS PMID:24614311
- ASH1L: TAS PMID:23200123
- KDM6B: TAS PMID:23200123
- PCGF3: TAS PMID:23473600; TAS PMID:25065329
- BMI1: TAS PMID:23473600; TAS PMID:25065329
- HDAC10: TAS PMID:21151613
- USP16 (ubiquitin specific peptidase 16): TAS PMID:24647359
- PHF2: TAS PMID:23200123
- APLF: TAS PMID:23288364
- KAT5: TAS PMID:21151613
- KAT2B: TAS PMID:21151613
- BRD1: TAS PMID:24686119
- KAT2A: TAS PMID:21151613; TAS PMID:23642229
- BIRC5: TAS PMID:23642229
- DPY30: TAS PMID:22663077
- SPIN1: TAS PMID:24035451
- KDM1B: TAS PMID:23200123
- EZH2: TAS PMID:23200123
- MEN1 (menin 1): TAS PMID:22663077
- SUPT16H: TAS PMID:23288364
- PRDM9: TAS PMID:23200123
- ORC1: TAS PMID:23642229
- HCFC1: TAS PMID:22663077
- PRDM6 (PR/SET domain 6): TAS PMID:23200123
- SETD2: TAS PMID:23200123
- EP300: TAS PMID:21151613
- HDAC2: TAS PMID:21151613
- MACROH2A1: TAS PMID:24696452
- CREBBP: TAS PMID:21151613; TAS PMID:24686119
- KMT2E: TAS PMID:23200123
- KDM5B: TAS PMID:23200123
- PCGF2: TAS PMID:23473600; TAS PMID:25065329
- H2AX: TAS PMID:24614311
- BRD7: TAS PMID:24686119
- PRMT1 (protein arginine methyltransferase 1): TAS PMID:24583552
- SIRT6: TAS PMID:21151613
- KMT2B: TAS PMID:22663077; TAS PMID:23200123
- USP21: TAS PMID:24647359
- HDAC7 (histone deacetylase 7): TAS PMID:21151613
- KDM4C: TAS PMID:23200123
- CARM1: TAS PMID:24583552
- DOT1L (DOT1 like histone lysine methyltransferase): TAS PMID:23200123
- CXXC1: TAS PMID:22663077
- CBX5: TAS PMID:23642229
- LBR: TAS PMID:24035451
- CBX4: TAS PMID:23473600; TAS PMID:25065329
- YWHAZ: TAS PMID:23642229
- USP3: TAS PMID:24647359
- KDM7A: TAS PMID:23200123
- SIRT7: TAS PMID:21151613
- PRMT5: TAS PMID:24583552
- KDM1A (lysine demethylase 1A): TAS PMID:23200123
- WDR5: TAS PMID:22663077; TAS PMID:23642229
- ASF1A: TAS PMID:23288364
- WDR82: TAS PMID:22663077
- KDM6A: TAS PMID:22663077; TAS PMID:23200123
- CBX8: TAS PMID:23473600; TAS PMID:25065329
- MDC1: TAS PMID:23642229
- PRDM2: TAS PMID:23200123
- KDM5A: TAS PMID:23200123
- BRF1: TAS PMID:23642229
- KDM2B: TAS PMID:23200123
- SMARCA4: TAS PMID:24686119
- SIRT3: TAS PMID:21151613
- BRD3: TAS PMID:24686119
- PRDM8: TAS PMID:23200123
- PHF1: TAS PMID:23642229; TAS PMID:24035451
- PRMT2: TAS PMID:24583552
- NCOA6: TAS PMID:22663077
- KDM4A: TAS PMID:23200123; TAS PMID:23642229; TAS PMID:24035451
- PHF8: TAS PMID:23200123
- HDAC9: TAS PMID:21151613
- KMT2D: TAS PMID:22663077; TAS PMID:23200123
- EHMT1: TAS PMID:23200123
- HDAC5: TAS PMID:21151613
- HDAC6: TAS PMID:21151613
- DPF3 (double PHD fingers 3): TAS PMID:23642229
- RING1 (ring finger protein 1): TAS PMID:23473600; TAS PMID:25065329
- PHC1: TAS PMID:23473600; TAS PMID:25065329
- KDM8: TAS PMID:23200123
- SMYD3: TAS PMID:23200123
- KDM3A (lysine demethylase 3A): TAS PMID:23200123
- ASH2L: TAS PMID:22663077
- USP44: TAS PMID:24647359
- PRDM16: TAS PMID:23200123
- HDAC3: TAS PMID:21151613
- USP12: TAS PMID:24647359
- KMT5A (lysine methyltransferase 5A): TAS PMID:23200123
- CBX6: TAS PMID:23473600; TAS PMID:25065329
- HDAC11: TAS PMID:21151613
- L3MBTL1: TAS PMID:23642229
- H2AZ1: TAS PMID:24696452
- HDAC8: TAS PMID:21151613
- AEBP2: TAS PMID:24148750
- NSD1: TAS PMID:23200123
- SMARCA2: TAS PMID:24686119
- BRDT (bromodomain testis associated): TAS PMID:24686119
- ING2: TAS PMID:23642229
- SETDB1: TAS PMID:23200123
- SIRT2: TAS PMID:21151613
- SMYD1: TAS PMID:23200123
- BRD4: TAS PMID:24686119
- PAXIP1: TAS PMID:22663077
- KDM5D: TAS PMID:23200123
- PRMT7: TAS PMID:24583552
- KMT5C: TAS PMID:23200123
- HDAC1: TAS PMID:21151613
- KMT5B: TAS PMID:23200123
- TRIM24: TAS PMID:23642229
- TDRD3: TAS PMID:23211769; TAS PMID:24035451
- PCGF5: TAS PMID:23473600; TAS PMID:25065329
- SIRT5: TAS PMID:21151613
- KDM3B: TAS PMID:23200123
- SETD7: TAS PMID:23200123
- BAP1: TAS PMID:24647359
- SMYD2: TAS PMID:23200123
- EHMT2: TAS PMID:23200123; TAS PMID:23642229
- JMJD1C: TAS PMID:23200123
- DAXX: TAS PMID:23288364
- SETD1B: TAS PMID:22663077; TAS PMID:23200123
- CHD1: TAS PMID:23642229
- HDAC4: TAS PMID:21151613
- SIRT4: TAS PMID:21151613
- CHAF1B: TAS PMID:23288364
- RBBP5: TAS PMID:22663077
- RNF2: TAS PMID:23473600; TAS PMID:25065329
- KDM5C (lysine demethylase 5C): TAS PMID:23200123
- SSRP1: TAS PMID:23288364
- ASF1B: TAS PMID:23288364
- SIRT1: TAS PMID:21151613
- BRCC3: TAS PMID:24647359
- KDM2A (lysine demethylase 2A): TAS PMID:23200123
- UHRF1: TAS PMID:23642229; TAS PMID:24035451
- TAF1: TAS PMID:23642229; TAS PMID:24686119
- NASP: TAS PMID:23288364
- HIRA: TAS PMID:23288364
- SGF29: TAS PMID:23642229; TAS PMID:24035451
- PCGF6: TAS PMID:23473600; TAS PMID:25065329
- KAT6B: TAS PMID:21151613
- KMT2A: TAS PMID:22663077; TAS PMID:23200123
- H3-3A: TAS PMID:24614311
- SETD1A: TAS PMID:22663077; TAS PMID:23200123
- TP53BP1: TAS PMID:23642229; TAS PMID:24035451
- PRMT6: TAS PMID:24583552
- TRIM33: TAS PMID:23642229; TAS PMID:24686119
- KDM4D: TAS PMID:23200123
- KAT7: TAS PMID:21151613
- PAGR1 (PAXIP1 associated glutamate rich protein 1): TAS PMID:22663077
- KAT6A: TAS PMID:21151613
- NSD3 (nuclear receptor binding SET domain protein 3): TAS PMID:23200123
- HAT1 (histone acetyltransferase 1): TAS PMID:21151613
- NAP1L1: TAS PMID:23288364
- PCGF1: TAS PMID:23473600; TAS PMID:25065329
- MYSM1: TAS PMID:24647359
- SUV39H2: TAS PMID:23200123
- MACROH2A2: TAS PMID:24696452
- PHC2: TAS PMID:23473600; TAS PMID:25065329
